Organism: Bos taurus
Source: Gene Ontology annotations
Aspect: biological process
Evidence codes: IBA biological aspect of ancestor; IEA electronic annotation; ISS sequence or structural similarity

Genes annotated directly (9):
- APOO (apolipoprotein O): involved in, IEA; ISS; IBA
- APOOL (apolipoprotein O like): involved in, IEA; IBA
- CHCHD6 (coiled-coil-helix-coiled-coil-helix domain containing 6): involved in, ISS; IBA
- DNAJC11 (DnaJ heat shock protein family (Hsp40) member C11): involved in, IBA; IEA
- IMMT (inner membrane mitochondrial protein): involved in, IEA
- LETM1 (leucine zipper and EF-hand containing transmembrane protein 1): involved in, IEA
- MICOS10: involved in, IEA
- SAMM50 (SAMM50 sorting and assembly machinery component): involved in, ISS
- UQCC3 (ubiquinol-cytochrome c reductase complex assembly factor 3): involved in, ISS; IEA

GO term: cristae formation
The assembly of cristae, the inwards folds of the inner mitochondrial membrane.
Identifier: GO:0042407
Parent terms: is a inner mitochondrial membrane organization
